# USP54

Organism: Homo sapiens
Source: Harmonizome dataset Pathway Commons Protein-Protein Interactions
Set type: interacting protein
Association: protein-protein associations from low-throughput or high-throughput protein-protein interaction data
Measurement: association by data aggregation

ubiquitin specific peptidase 54.  (NCBI Entrez Gene Database, 159195)

Genes (245):
ABLIM1, ACTA2, ACTG2, AGAP3, ALMS1, AMER1, AMOT, AMOTL1, AMOTL2, AMPD2, ANAPC1, ANAPC5, APC, ARAF, ARHGEF2, ATAD3A, ATN1, ATXN1, ATXN1L, BAD, BAG2, BAG5, BAIAP2, BLTP3B, BRAF,
CAMKK1, CASP8, CBL, CCDC6, CCDC77, CCDC85C, CCDC88C, CCP110, CDC25C, CDC42EP1, CDK16, CDK17, CDK18, CEP170, CEP170B, CEP192, CEP295, CEP72, CEP85, CEP89, CGN, CHMP1A, CHMP1B, CHMP2A, CHMP2B,
CHMP3, CHMP4A, CHMP4B, CHMP4C, CHMP5, CHMP6, CLASP1, CLASP2, CNTROB, CPAP, CPVL, CRTC2, CRTC3, CSPP1, CTNNB1, CYFIP2, CYLD, DDX28, DDX6, DENND1A, DENND4A, DENND4C, DMTN, DOCK11, ECPAS,
EDC3, EIF4E2, EIF4ENIF1, ENTR1, EPB41L3, ERC1, EXO1, FOXO3, FUBP3, GAPVD1, GARRE1, GDI2, GIGYF1, GIGYF2, GRIP1, HDAC4, HDAC5, HDAC7, HGS, HNRNPH2, HSPA5, IRS2, IRS4, JCAD, KIAA0930,
KIAA1549, KIAA1671, KIF1B, KIF1C, KLC2, KLC4, KSR1, LARP1, LATS2, LGR4, LIMA1, LIMD1, LIN7C, LMO7, LUZP1, LZTS2, MAGI1, MAP2K1, MAP2K2, MAP3K2, MARK1, MARK2, MARK3, MAST2, MIA3,
MIPOL1, MOB1A, MPDZ, MPHOSPH9, MTMR12, MTREX, MYO9A, NADK, NAV1, NCKAP1, NCKAP5L, NCKIPSD, NEFH, NELFA, NELFB, NF1, NIN, NINL, NME7, NOTCH1, NOTCH2, NUP160, OFD1, PAK4, PALS1,
PARD3, PARP8, PATJ, PCM1, PDZD11, PFKFB2, PHLDB2, PI4KB, PIK3C2A, PKP2, PKP4, PLEKHA1, PLEKHA5, PLEKHA7, PLEKHG1, PPFIA1, PPFIBP1, PPM1H, PPP1R13B, PPP2R5D, PTPN13, PTPN14, PUM1, R3HDM1, R3HDM2,
RAB10, RAB11FIP1, RAB11FIP2, RADIL, RAF1, RALGPS2, RAPGEF6, RASAL2, RBM15, REEP4, RICTOR, RPS27, RPS27L, RTKN, SACK1B, SAMD4A, SAMD4B, SEC16A, SH3PXD2A, SH3RF1, SH3RF3, SHKBP1, SHROOM3, SIPA1L1, SIPA1L2,
SIPA1L3, SORBS1, SORBS2, SPICE1, SRGAP2, SSX2IP, STAM, STK3, STXBP4, TANC2, TBC1D1, TBC1D22A, TBC1D22B, TBC1D4, TBC1D5, TBK1, TBKBP1, TCHP, TJP1, TJP2, TNRC6B, TP53BP2, TPD52L1, TRIM27, TRIM32,
TRIM37, TSC2, TTC28, TUBA1A, TUBA1C, TUBB, UBC, UBR5, USP8, VIPAS39, VPS33B, WNK1, YWHAB, YWHAE, YWHAG, YWHAH, YWHAQ, YWHAZ, ZCCHC8, ZFP36L2

Link: http://www.ncbi.nlm.nih.gov/gene/159195
